# Drospirenone

Organism: Homo sapiens
Source: DSigDB
Evidence: text mining of abstracts

Genes named with it (4):
- INS (insulin): PMID 20979461, 20654754, 22473394, 20728082, 22563947, 22791413
- PGR (progesterone receptor): PMID 21469974, 24911891, 21084448, 21335021, 22149760, 19938948
- SHBG (sex hormone binding globulin): PMID 22465116, 22018126, 22898361, 21079572, 22469296, 24591981
- SRPX (sushi repeat containing protein X-linked): PMID 21978944, 21469973, 20979461, 23574590, 23531117, 20175591
